Gene set: regulation of cell cycle process (GO:0010564)
Species: Saccharomyces cerevisiae
Database: YeastEnrichr library GO Biological Process 2018
Set type: genes annotated to a Gene Ontology biological process

Genes (35):
BFR1, BUD14, CDC20, CLB1, CLB2, CLB3, CLB4, CLB5, CLB6, CLN1, CLN2, CLN3, DBF2, ECM27, ECO1, HOG1, IME1, IME2, IPL1, KEL1, KEL2, MPS1, MRC1, NIS1, NUP53,
PSE1, RCK1, RCK2, RSC3, RTT101, SFH1, SLI15, SWE1, UME1, VRP1
